interstrand cross-link repair (GO:0036297)
Caenorhabditis elegans, WormEnrichr library Coexpression Predicted GO Biological Process 2018

Set type: genes predicted for the term from their co-expression with genes already linked to it

Genes (166):
aap-1, abi-1, aka-1, ani-2, apc-1, aptf-3, ari-1.4, asfl-1, aspm-1, athp-2, atx-3, C17G10.1, cas-2, cdc-25.1, cdk-11.1, cec-10, ced-3, cep-1, cgh-1, cku-70, clk-2, coh-3, coh-4, cpb-3, cpg-1,
crml-1, cye-1, cyp-31A2, cyp-31A3, czw-1, dna-2, drh-3, drp-1, ect-2, ego-1, elli-1, eri-1, erl-1, exo-1, exo-3, F25G6.9, F26F2.7, F40F8.11, F52B5.2, F52C6.3, F56D2.2, fem-3, gfat-2, gla-3, gld-3,
glh-2, glp-1, gon-14, gon-4, hcp-1, hcp-2, hcp-4, him-1, him-17, him-3, him-6, hira-1, hop-1, hpo-9, hpr-17, hrde-1, hsr-9, htp-3, ifet-1, ima-1, ima-2, immt-2, ints-2, inx-14, inx-22,
isw-1, K12D12.5, kca-1, klp-19, let-99, lex-1, mans-4, mcm-10, meg-4, met-2, mex-1, mex-5, mre-11, msh-2, msh-5, msh-6, mut-14, mut-7, nasp-2, natc-1, nfx-1, nmy-2, nop-1, nos-1, npp-10,
npp-14, npp-15, npp-6, npp-9, nse-4, ntl-2.2, orc-1, orc-5, pash-1, pgap-1, plk-1, pold-1, pole-1, polh-1, polq-1, prg-1, puf-3, puf-5, puf-8, rad-50, rcor-1, rga-3, rme-2, rnp-8, rod-1,
rpn-2, rrf-3, rsa-2, rtel-1, samp-1, sart-3, scc-1, sdha-2, sep-1, sin-3, slx-1, smc-4, smgl-2, snpc-1.2, spd-2, spd-5, sqv-5, such-1, sun-1, T16G12.6, tbc-2, tbcd-1, tim-1, toca-2, tpp-2,
uba-1, ufd-3, ulp-1, uri-1, usip-1, usp28, vha-7, wago-4, wee-1.3, wrn-1, xpf-1, zif-1, zipt-7.1, ZK973.1, zwl-1, zyg-9
